# VSIG1

Organism: Homo sapiens
Source: miEAA, miRTarBase mature

microRNAs (24):
- hsa-miR-122-5p
- hsa-miR-1304-3p
- hsa-miR-1306-5p
- hsa-miR-1307-3p
- hsa-miR-1343-3p
- hsa-miR-142-3p
- hsa-miR-143-5p
- hsa-miR-3198
- hsa-miR-4284
- hsa-miR-4309
- hsa-miR-4638-5p
- hsa-miR-4772-3p
- hsa-miR-504-3p
- hsa-miR-5693
- hsa-miR-5698
- hsa-miR-6499-3p
- hsa-miR-660-3p
- hsa-miR-6741-3p
- hsa-miR-6742-3p
- hsa-miR-6783-3p
- hsa-miR-6852-5p
- hsa-miR-6890-3p
- hsa-miR-891a-3p
- hsa-miR-939-3p
